Organism: Mus musculus
Source: Alliance of Genome Resources disease annotations
Evidence codes: IEA electronic annotation

Associated genes (1):
- Reep2 (receptor accessory protein 2): implicated via orthology, IEA based on REEP2 (Hsa)

Disease: hereditary spastic paraplegia 72B
A hereditary spastic paraplegia that has material basis in compound heterozygous mutation in the REEP2 gene on chromosome 5q31.
Identifier: DOID:0070642
Synonyms: autosomal recessive spastic paraplegia type 72; spastic paraplegia 72, autosomal recessive; spastic paraplegia 72B; spastic paraplegia 72B, autosomal recessive; SPG72B
Parent terms: is a autosomal recessive disease; is a hereditary spastic paraplegia
